# Flaccid Muscle Tone

Organism: Homo sapiens
Source: DisGeNET, all sources
Class: Sign or Symptom

Score 0.3 or more (6):
- ABAT (4-aminobutyrate aminotransferase)
- LETM1 (leucine zipper and EF-hand containing transmembrane protein 1)
- MECP2 (methyl-CpG binding protein 2)
- RRM2B (ribonucleotide reductase regulatory TP53 inducible subunit M2B)
- CHST14 (carbohydrate sulfotransferase 14)
- KANSL1 (KAT8 regulatory NSL complex subunit 1)

Score 0.1 to 0.3 (9):
COL1A1, COL1A2, LAMP2, PEX1, PEX6, PLEC, INPP5K, SIL1, UBE3B

Score below 0.1, mostly text-mined (1):
KLHL27

UMLS: C0026825
